Organism: Homo sapiens
Source: ChEA3 tissue library, skin
Content: genes co-expressed with the factor in samples of this tissue

Co-expressed genes (300):
USP44 CRIP3 VRTN LIN28A OTX2 NMRK2 SNRPN LIN28B BNIP3P9 SALL4 CRYGEP CRIPTO GRID2 TAFA4 ZSCAN10 RIMS4 TRIM71 CECR2 TUNAR GABRB3 ZIC3 APELA KLKB1 NR6A1 UNC5D
SEPHS1 POLR3G SYT6 L1TD1 LARP7 ARID3B ADD2 RP5-1155K23.4 CAMKV CCDC92B UGP2 CENPVL1 RP11-141O19.1 YBX2 PHC1 TERF1 DNMT3B VASH2 RAB17 PIPOX SINHCAF ZDHHC19 BEND4 CNMD PHC1P1
RP11-554D14.2 CNTNAP2 PROKR1 PRM1 UCMA RASL11B PRDM14 KIF1A AASS ZIC5 GALNT17 GET1P1 RCOR2 FGFR4 ANKRD18CP KLHDC7A JARID2 SLC7A3 PDZD4 N4BP3 ACVR2B MSX2P1 NLN C13orf42 DPPA4
RP1-302G2.5 CHST4 TET1 JPH3 ZDHHC22 ITLN2 SCN4A GDF3 MSH2 GAL3ST3 PIM2 GABRA5 NAP1L3 ZIC2 KCNG3 RPL39L PHF21B FZD5 SALL2 CALB1 OGDHL UNC13A LL0XNC01-16G2.1 RNF2P1 JPH4
IGF2BP1 PODXL LRFN2 SCG3 NANOG DGKK ANOS1 CLDN6 MYCLP1 JAKMIP2 RAB3C JADE1 C19orf84 ALPL MT1H VWDE CTD-2561J22.2 NLGN4X IGSF1 WNK3 CBX2 KIRREL2 STRBP PDE9A RP11-240B13.2
GH2 KLHL23 PDYN DPEP3 LRRC3B DAZL PABPC1L2B KIF5C SYT1 PRSS44P IGF2BP3 CACNG5 SLC2A3 CHST8 NKAIN1 IGSF21 ENTREP2 TBX22 NNAT LHFPL4 NIPSNAP1 PSIP1 ANKRD24 SYT4 TMEM132B
RND2 CD24 FAM169A HLA-DPB2 ZNF589 TEX15 MCRIP2P1 ADCY2 ABCB10P1 EPHA1 AF165138.7 PRSS46P SMPDL3B FIMP1 C16orf96 AC124312.1 CD200 CACNA1I FAM131B CBS LA16C-349E11.1 ZNF732 FAM163B GLDC LCK
HTR7 COL26A1 FAM220CP PRSS50 PROKR2 SYT3 PIF1 LY6L RAB11FIP4 PROM1 IGLON5 ERVMER34-1 TNNI3 PPP1R17 B3GNT7 SCAMP5 IL17RD GRPR EPHA8 CRYGB PCYT1B SUPT20HL2 PRKCG NUDT10 RP11-420K14.3
MFSD6L SNAI3 ADCY5 HTR2C LRRN1 PTPN5 GRIK5 MSANTD3-TMEFF1 TUBB2B RP11-520B13.8 SEMA6A GPR19 ATCAY ENHO TMEM178B GHRHR STK26 RP11-255A11.4 ADAMTS20 ROR1 TACR3 CENPV LAPTM4B ALPK3 GPC4
ATP1A2 SYT2 PALM3 AMBP CRABP1 KNOP1 PLA2G3 PRSS45P ADCYAP1R1 CALCR ECEL1P1 TCEAL5 TMEFF1 NFE2L3 AIF1L RP11-392E22.3 PVALB ZNF730 RP11-397K18.1 ZNF695 GULP1 TCF15 FAM124A RP11-284L19.1 ZNF525
ABHD12B SELENOV HTR1A KCNK5 RP11-168P6.2 MAGEL2 TEK RBPMS2 TRIM24 KDR HES3 PLAAT5 AC027612.4 SLC16A1 KDM1A TSPAN33 EIF4E1B GFPT2 RP11-524C21.1 RP11-114H24.2 ZNF90 MYCN HRH3 ZNF649 PCDH11X
LARGE2 CPNE9 TDRP LRRC37A12P FXYD7 GPR160 FRAS1 SYNDIG1L BUB1B ATP1A3 PRKCQ DPPA2 USP28 RP11-554D14.3 ADCY8 KBTBD8 PNMA3 FREM2 CYP2S1 ANKRD34B UGT3A2 ZNF724 B3GALT1 SYN3 RAB15

Transcription factor: ZFP42 (ZFP42 zinc finger protein)
